Organism: Homo sapiens
Source: Enrichr library Jensen COMPARTMENTS
Set type: proteins located in a subcellular compartment
Resource: http://compartments.jensenlab.org/

Genes (21):
AARS1, CMPK2, DGUOK, ETF1, GANAB, HSP90AB1, MMD, NARS1, NARS2, POLG, POLG2, RRM2B, SLC25A4, SNX9, SUCLA2, SUCLG1, SUCLG2, TPM2, TWNK, TYMP, WDTC1

Gene list: succinate-CoA ligase complex
